Organism: Homo sapiens
Source: Probes & Drugs

Targets (6):
- KIT (KIT proto-oncogene, receptor tyrosine kinase): cellular pActivity 7.52
- FLT1 (fms related receptor tyrosine kinase 1): biochemical pActivity 5.77
- PDGFRB (platelet derived growth factor receptor beta): cellular pActivity 7.52
- RET (ret proto-oncogene): cellular pActivity 7.52
- KDR (kinase insert domain receptor): inhibitor; biochemical pActivity 8.57; cellular pActivity 8.52; drug target
- FLT4 (fms related receptor tyrosine kinase 4): biochemical pActivity 5.96

Compound: BFH772
